Disease: Basal cell carcinoma
Species: Homo sapiens
Database: DisGeNET, all sources
UMLS: C0007117
Class: Neoplastic Process

Score 0.3 or more (11):
PTCH1, SMO, XPA, ERCC2, DDB2, ERCC3, ERCC4, ERCC5, RASA1, STAT5B, XPC

Score 0.1 to 0.3 (55):
- TP53 (tumor protein p53)
- MC1R (melanocortin 1 receptor)
- TYR (tyrosinase)
- BRCA2 (BRCA2 DNA repair associated)
- CASP8 (caspase 8)
- CTSH (cathepsin H)
- CTSS (cathepsin S)
- CYP1B1 (cytochrome P450 family 1 subfamily B member 1)
- GPR183 (G protein-coupled receptor 183)
- GPX4 (glutathione peroxidase 4)
- HAL (histidine ammonia-lyase)
- HLA-B (major histocompatibility complex, class I, B)
- IRF4 (interferon regulatory factor 4)
- KRT5 (keratin 5)
- LPP (LIM domain containing preferred translocation partner in lipoma)
- RAC1 (Rac family small GTPase 1)
- TGM3 (transglutaminase 3)
- TRPS1 (transcriptional repressor GATA binding 1)
- HERC2 (HECT and RLD domain containing E3 ubiquitin protein ligase 2)
- EXO1 (exonuclease 1)
- COLEC10 (collectin subfamily member 10)
- SMC2 (structural maintenance of chromosomes 2)
- ZNF365 (zinc finger protein 365)
- RALY (RALY heterogeneous nuclear ribonucleoprotein)
- KANK1 (KN motif and ankyrin repeat domains 1)
- ATP11A (ATPase phospholipid transporting 11A)
- RGS22 (regulator of G protein signaling 22)
- PTPN22 (protein tyrosine phosphatase non-receptor type 22)
- FOXP1 (forkhead box P1)
- EFEMP2 (EGF-like fibulin extracellular matrix protein 2)
- ZBTB7B (zinc finger and BTB domain containing 7B)
- SLC45A2 (solute carrier family 45 member 2)
- CPVL (carboxypeptidase vitellogenic like)
- HAUS6 (HAUS augmin like complex subunit 6)
- FRMD4A (FERM domain containing 4A)
- RCC2 (regulator of chromosome condensation 2)
- SCAF1 (SR-related CTD associated factor 1)
- BACH2 (BACH transcriptional regulator 2)
- TNS3 (tensin 3)
- STN1 (STN1 subunit of CST complex)
- CLPTM1L (CLPTM1 like)
- JDP2 (Jun dimerization protein 2)
- FLACC1 (flagellum associated containing coiled-coil domains 1)
- PPARGC1B (PPARG coactivator 1 beta)
- CCDC88B (coiled-coil and HOOK domain protein 88B)
- UBAC2 (UBA domain containing 2)
- PADI6 (peptidyl arginine deiminase 6)
- SLC6A17 (solute carrier family 6 member 17)
- CASC15 (cancer susceptibility 15)
- CDKN2B-AS1 (CDKN2B and CDKN2A antisense cis and trans regulatory RNA 1)
- SPMIP7 (sperm microtubule inner protein 7)
- ZFHX4-AS1 (ZFHX4 antisense RNA 1)
- FOXP1-IT1 (FOXP1 intronic transcript 1)
- LINC00513 (long independently transcribed non-coding RNA 513)
- FGF10-AS1 (FGF10 antisense RNA 1)

Score below 0.1, mostly text-mined (42):
GLI1, CDKN2A, PTGS2, VEGFA, ASIP, BMP2, BMP4, RUNX3, ATF2, TYMP, EDN1, EGFR, GLI2, IGF1R, IL6, CXCL8, ING1, ITGAV, KRT15, KRT19, LGALS7, MCL1, MSH3, MUC1, MYCN,
NDUFA1, PLAGL1, PRKCA, S100A6, CCL5, CXCL12, SOX9, STAT3, TGFB1, TGFBR2, TNF, WNT1, LGR5, TP63, CFLAR, GREM1, FOXP3
